Organism: Aspergillus nidulans FGSC A4
Source: Gene Ontology annotations
Aspect: cellular component
Evidence codes: IBA biological aspect of ancestor

Genes annotated directly (1):
- steA (sexual development transcription factor SteA): part of, IBA

GO term: Tec1p-Ste12p-Dig1p complex
A multiprotein complex that is involved in the transcriptional regulation of primarily filamentation genes, but also mating genes, in the yeast S. cerevisiae.
Identifier: GO:1990527
Parent terms: is a protein-containing complex
